# ATP transport

Organism: Gallus gallus
Source: Gene Ontology annotations
Aspect: biological process
Evidence codes: IBA biological aspect of ancestor; IEA electronic annotation

The directed movement of ATP, adenosine triphosphate, into, out of or within a cell, or between cells, by means of some agent such as a transporter or pore.

Genes annotated directly (1):
- SLC17A9 (solute carrier family 17 member 9): involved in, IBA

Genes annotated directly: involved in, IEA (8):
- ABCC6 (ATP binding cassette subfamily C member 6)
- CALHM1 (calcium homeostasis modulator 1)
- CALHM3 (calcium homeostasis modulator 3)
- PANX1 (pannexin 1)
- SLC25A17 (solute carrier family 25 member 17)
- SLC25A25 (solute carrier family 25 member 25)
- SLC25A42 (solute carrier family 25 member 42)
- SLC35B1 (solute carrier family 35 member B1)

Further genes annotated to more specific terms (9):
A0A8V0YYX9, ANKH, CALHM2, CALHM4, CALHM6, FAM26E, SLC25A4, SLC25A5, SLC25A6

Identifier: GO:0015867
Parent terms: is a purine ribonucleotide transport; is a adenine nucleotide transport
Child terms with annotated genes: ATP export (8); mitochondrial ATP transmembrane transport (4)
